Organism: Macaca mulatta
Source: Gene Ontology annotations
Aspect: biological process
Evidence codes: IEA electronic annotation; ISS sequence or structural similarity

Genes annotated directly (2):
- CRP (C-reactive protein): involved in, IEA
- LILRB1 (leukocyte immunoglobulin like receptor B1): involved in, ISS

Further genes annotated to more specific terms (48):
VTCN1, FOXJ1, SOX11, DLG5, LOC100427967, TNFRSF21, IHH, MAMU-E, PRKAR1A, BMP4, SDC4, IL10, CTLA4, A0A1D5QGH4, TNFRSF14, VSIG4, CD300A, ARG1, PDCD1LG2, drb1, ZBTB7B, F7DYX8, PLA2G2A, GLMN, CRTAM,
ARG2, RC3H1, PLA2G2F, BTLA, TNFRSF13B, HAVCR2, LAPTM5, PRNP, ATM, VSIR, PLA2G5, TWSG1, PTPN11, CD274, TMEM131L, FOXP3, TARM1, GPNMB, LOC106993942, TYROBP, CEBPB, IL4I1, PLA2G2D

GO term: negative regulation of mononuclear cell proliferation
Any process that stops, prevents, or reduces the frequency, rate or extent of mononuclear cell proliferation.
Identifier: GO:0032945
Parent terms: is a regulation of mononuclear cell proliferation; is a negative regulation of leukocyte proliferation
Regulates: negatively regulates mononuclear cell proliferation
Child terms with annotated genes: negative regulation of lymphocyte proliferation (49)
